# metacorpus

Organism: Caenorhabditis elegans
Source: WormEnrichr library Anatomy AutoRIF Predicted zscore
Set type: genes predicted for the term from their co-expression with genes already linked to it

Genes (200):
aat-3, acy-1, aex-3, afd-1, agr-1, ajm-1, alg-1, apa-2, apl-1, arrd-4, atg-2, atgp-1, attf-4, B0198.3, bam-2, bug-1, C02B10.3, C06B8.7, C11E4.6, C14A11.2, C29H12.6, C35E7.4, C46C2.2, cam-1, cbp-1,
cdh-1, cdh-3, cdh-4, cdh-9, ced-11, cfi-1, chd-3, chd-7, che-3, chts-1, clec-78, cls-3, coh-1, crb-1, ctbp-1, daf-19, daf-3, ddr-1, ddr-2, dep-1, dex-1, dgk-1, din-1, dip-2, dlg-1,
dpy-21, dpy-22, dys-1, ebax-1, egl-19, egl-30, elks-1, ephx-1, epi-1, exc-7, F10E7.9, F10G8.8, F11D5.1, F25F8.1, F26F12.3, F28E10.1, F33G12.6, F42C5.9, F46H5.4, F47G4.4, F53B3.3, F53B3.5, F54C8.6, F54E4.3, F57A8.1,
feh-1, fln-2, fmi-1, fmil-1, frm-3, frm-5.1, gap-2, gei-4, gei-8, gfrl-1, gldi-9, gogo-1, gpb-1, grdn-1, hif-1, hlb-1, hlh-30, hst-3.2, igcm-1, inx-1, jac-1, jmjd-3.1, jnk-1, jph-1, K09F5.6,
klc-2, kpc-1, lad-2, lam-1, lam-2, ldb-1, let-526, lin-14, lin-17, lin-59, lrch-1, lrk-1, lron-11, lrp-2, ltd-1, mab-20, madd-2, magi-1, max-1, mig-10, mig-15, mig-38, miz-1, myrf-2, ncam-1,
ncx-3, nhl-3, nlg-1, nlr-1, nrx-1, nsy-1, pha-4, plx-2, ptp-1, ptp-3, ptr-5, ptrn-1, R03H10.2, R09E10.5, rga-9, rig-1, rig-3, rpm-1, rrc-1, rsf-1, sad-1, sax-3, scd-1, sdn-1, set-16,
set-19, shn-1, slo-1, slt-1, sma-1, sma-9, spc-1, sup-12, sup-37, syd-1, syd-2, syg-1, syg-2, T28D6.4, tag-278, ten-1, tln-1, toca-1, toe-4, tpa-1, ttx-1, ttyh-1, uig-1, unc-1, unc-2,
unc-33, unc-36, unc-41, unc-44, unc-5, unc-53, unc-6, unc-70, unc-73, unc-83, vab-3, W03G11.4, W06H8.6, wdfy-3, Y39G10AR.11, Y43F8C.3, Y64G10A.7, Y67D8C.9, Y75B8A.6, Y97E10AR.1, zag-1, zfh-2, zfp-1, ZK287.1, zoo-1
